pentazocine
Homo sapiens, Probes & Drugs

Targets (5):
- OPRD1 (opioid receptor delta 1): agonist; biochemical pActivity 7.3; cellular pActivity 7.03
- TMEM97 (transmembrane protein 97): biochemical pActivity 5.83
- OPRK1 (opioid receptor kappa 1): partial agonist; biochemical pActivity 8.2; cellular pActivity 8.59
- SIGMAR1 (sigma receptor chaperone 1): antagonist; biochemical pActivity 7.08
- OPRM1 (opioid receptor mu 1): partial agonist; biochemical pActivity 8.4; cellular pActivity 8.28
